microRNA set: negative regulation of collagen fibril organization (GO:1904027)
Species: Homo sapiens
Database: miEAA, GO Annotations mature

microRNAs (1):
- hsa-miR-29b-3p
